# Pulmonary edema

Organism: Homo sapiens
Source: Human Phenotype Ontology gene annotations

Fluid accumulation in the lungs.

Genes with this phenotype in their diseases (30):
- ABCA3 (ATP binding cassette subfamily A member 3): Pediatric acute respiratory distress syndrome (ORPHA:685082, frequent)
- ARID2 (AT-rich interaction domain 2): Coffin-Siris syndrome 6 (OMIM:617808, 1/1)
- CD46 (CD46 molecule): HELLP syndrome (ORPHA:244242, occasional)
- CFH (complement factor H): HELLP syndrome (ORPHA:244242, occasional)
- CFI (complement factor I): HELLP syndrome (ORPHA:244242, occasional)
- CORIN (corin, serine peptidase): Preeclampsia (ORPHA:275555, frequent)
- DNM1L (dynamin 1L): encephalopathy, lethal, due to defective mitochondrial peroxisomal fission 1 (OMIM:614388, 1/1)
- EIF2AK4 (eukaryotic translation initiation factor 2 alpha kinase 4): Pulmonary capillary hemangiomatosis (ORPHA:199241, occasional)
- EPHB4 (EPH receptor B4): lymphatic malformation 7 (OMIM:617300)
- FLNC (filamin C): Familial isolated restrictive cardiomyopathy (ORPHA:75249, occasional)
- FLT1 (fms related receptor tyrosine kinase 1): Preeclampsia (ORPHA:275555, frequent)
- FOCAD (focadhesin): liver disease, severe congenital (OMIM:619991, 2/14)
- FSHR (follicle stimulating hormone receptor): Ovarian hyperstimulation syndrome (ORPHA:64739, occasional)
- HELLPAR (HELLP associated long non-coding RNA): HELLP syndrome (ORPHA:244242, occasional)
- KIF20A (kinesin family member 20A): Familial isolated restrictive cardiomyopathy (ORPHA:75249, occasional)
- LRPPRC (leucine rich pentatricopeptide repeat containing): congenital lactic acidosis, Saguenay-Lac-Saint-Jean type (OMIM:220111, 1/10)
- MOGS (mannosyl-oligosaccharide glucosidase): MOGS-CDG (ORPHA:79330, occasional)
- MT-CYB (mitochondrially encoded cytochrome b): Histiocytoid cardiomyopathy (ORPHA:137675, very rare)
- MYBPC3 (myosin binding protein C3): hypertrophic cardiomyopathy 4 (OMIM:115197, 1/2)
- MYPN (myopalladin): Familial isolated restrictive cardiomyopathy (ORPHA:75249, occasional)
- NAA10 (N-alpha-acetyltransferase 10, NatA catalytic subunit): Ogden syndrome (OMIM:300855, 1/8)
- PLXND1 (plexin D1): Common arterial trunk (ORPHA:3384, occasional)
- PRKAG2 (protein kinase AMP-activated non-catalytic subunit gamma 2): lethal congenital glycogen storage disease of heart (OMIM:261740, 1/5)
- RRAGD (Ras related GTP binding D): Kidney tubulopathy-dilated cardiomyopathy syndrome (ORPHA:73224, frequent)
- SFTPB (surfactant protein B): Pediatric acute respiratory distress syndrome (ORPHA:685082, frequent)
- SFTPC (surfactant protein C): Pediatric acute respiratory distress syndrome (ORPHA:685082, frequent)
- STOX1 (storkhead box 1): Preeclampsia (ORPHA:275555, frequent)
- TNNI3 (troponin I3, cardiac type): Familial isolated restrictive cardiomyopathy (ORPHA:75249, occasional)
- TNNT2 (troponin T2, cardiac type): Familial isolated restrictive cardiomyopathy (ORPHA:75249, occasional)
- TTR (transthyretin): amyloidosis, hereditary systemic 1 (OMIM:105210, 1/4)

Identifier: HP:0100598
Synonyms: Excess fluid in lungs; Lung edema; Lung oedema; Wet lung
Parent terms: is a Edema; is a Abnormal lung morphology
